Gene list: central element
Species: Homo sapiens
Database: Harmonizome dataset GO Cellular Component Annotations 2015
Description: A structural unit of the synaptonemal complex found between the lateral elements. (Gene Ontology, GO_0000801)
Link: http://amigo.geneontology.org/amigo/term/GO:0000801
Set type: cellular component

Genes (7):
INCENP SYCE1 SYCE2 SYCE3 SYCP1 TEX11 TEX12
